# dendritic spine organization

Organism: Gallus gallus
Source: Gene Ontology annotations
Aspect: biological process
Evidence codes: IEA electronic annotation

A process that is carried out at the cellular level which results in the assembly, arrangement of constituent parts, or disassembly of a dendritic spine. A dendritic spine is a specialized protrusion from a neuronal dendrite and is involved in synaptic transmission.

Genes annotated directly (1):
- LGMN (legumain): involved in, IEA

Further genes annotated to more specific terms (7):
PICK1, A0A8V0X3V8, CDC42, EPHB1, EPHB3, EPHB2, ZNF365

Identifier: GO:0097061
Synonyms: dendritic spine organisation
Parent terms: is a postsynapse organization; is a neuron projection organization
Child terms with annotated genes: dendritic spine morphogenesis (6); dendritic spine maintenance (1)
